Organism: Homo sapiens
Source: miEAA, NPInter mature

microRNAs (21):
- hsa-miR-190a-5p
- hsa-miR-378h
- hsa-miR-490-3p
- hsa-miR-378a-5p
- hsa-miR-488-3p
- hsa-miR-330-3p
- hsa-miR-378i
- hsa-miR-615-3p
- hsa-miR-338-3p
- hsa-miR-378e
- hsa-miR-378c
- hsa-miR-378b
- hsa-miR-378d
- hsa-miR-6893-3p
- hsa-miR-22-3p
- hsa-miR-370-3p
- hsa-miR-190b-5p
- hsa-miR-324-3p
- hsa-miR-326
- hsa-miR-378f
- hsa-miR-422a

microRNA set: CIZ1
